Gene list: mir340
Species: Homo sapiens
Database: Harmonizome dataset GeneRIF Biological Term Annotations
Description: microRNA 340. microRNAs (miRNAs) are short (20-24 nt) non-coding RNAs that are involved in post-transcriptional regulation of gene expression in multicellular organisms by affecting both the stability and translation of mRNAs. miRNAs are transcribed by RNA polymerase II as part of capped and polyadenylated primary transcripts (pri-miRNAs) that can be either protein-coding or non-coding. The primary transcript is cleaved by the Drosha ribonuclease III enzyme to produce an approximately 70-nt stem-loop precursor miRNA (pre-miRNA), which is further cleaved by the cytoplasmic Dicer ribonuclease to generate the mature miRNA and antisense miRNA star (miRNA*) products. The mature miRNA is incorporated into a RNA-induced silencing complex (RISC), which recognizes target mRNAs through imperfect base pairing with the miRNA and most commonly results in translational inhibition or destabilization of the target mRNA. The RefSeq represents the predicted microRNA stem-loop. [provided by RefSeq, Sep 2009] (NCBI Entrez Gene Database, 442908)
Set type: biological term
Association: gene-biological term associations from literature-supported statements describing functions of genes
Measurement: association by literature curation

Genes (5):
- RHOA (ras homolog family member A)
- ROCK1 (Rho associated coiled-coil containing protein kinase 1)
- MIR624 (microRNA 624)
- MIR137 (microRNA 137)
- MIR340 (microRNA 340)
